# SGK1 (serum/glucocorticoid regulated kinase 1)

Organism: Homo sapiens
Source: KEA3, Cheng.KSIN library
Content: kinase-substrate interactions compiled by Cheng and colleagues

Substrates (21):
MTA1 CARHSP1 FBXW7 NDRG2 WNK4 NFKBIA MAPK1 CREB1 HCLS1 WNK1 CDKN1B NDRG1 SLC2A4 IKBKB MAPT NEDD4L HTT NCSTN PIKFYVE RICTOR FOXO3
